# PMC6103977-12864 2018 4982 MOESM3 ESM.xlsx-TableS7 Proteins Netw UP S3 d-Unnamed 12

Organism: Homo sapiens
Source: Enrichr library Rummagene signatures
Set type: gene sets mined from supplementary tables of open-access papers
Resource: https://rummagene.com/

Labelled up (22):
ALDH16A1 ALPL ATIC CAND1 DCXR EIF4A2 EPHX2 FHL1 GNA11 HSP90B1 HSP90B2P HSPH1 KPNB1 LLGL1 LRBA PARK7 PPIA RAC1 RPL21 SAA1 SAA2 SEC14L3

Study: PMC6103977
